Organism: Arabidopsis thaliana
Source: AGRIS AtRegNet

Confirmed direct targets, repressed, PMID 15681342 (2):
- CPD (Cytochrome P450 superfamily protein)
- DWF4 (Cytochrome P450 superfamily protein)

Transcription factor: BZR1 (AT1G75080)
